GO term: old mitotic spindle pole body
Species: Schizosaccharomyces pombe
Database: Gene Ontology annotations
Description: The spindle pole body that exists in a cell prior to spindle pole body duplication. An old spindle pole body segregates to the daughter cell upon mitosis, and lacks active proteins involved in signaling exit from mitosis.
Identifier: GO:0071957
Synonyms: old SPB
Parent terms: is a mitotic spindle pole body
Aspect: cellular component
Evidence codes: IDA direct assay

Genes annotated directly (15):
- alp4 (gamma tubulin complex GCP2 subunit Alp4): is active in, IDA (existence overlaps mitotic G1 phase) PMID:28619713
- alp6 (gamma tubulin complex GCP3 subunit Alp6): is active in, IDA (existence overlaps mitotic G1 phase) PMID:28619713
- bub1 (protein kinase Bub1): is active in, IDA (existence overlaps mitotic prophase) PMID:16179942
- byr4 (two-component GAP Byr4): is active in, IDA (existence overlaps mitotic anaphase B) PMID:10381387
- cdc13 (G2/M B-type cyclin Cdc13): is active in, IDA (existence overlaps mitotic prophase) PMID:1699136
- cdc16 (two-component GAP Cdc16): is active in, IDA (existence overlaps mitotic anaphase B) PMID:10381387
- cdc2 (cyclin-dependent protein kinase Cdk1/Cdc2): is active in, IDA (existence overlaps mitotic prophase) PMID:1699136
- cdc7 (serine/threonine protein kinase SIN pathway Cdc7): is active in, IDA (existence overlaps mitotic metaphase) PMID:15933715; IDA (existence overlaps mitotic prophase; existence overlaps mitotic metaphase) PMID:9420333
- csc2 (FAR complex subunit Csc2): is active in, IDA PMID:22119525
- csc3 (WD repeat-containing protein): is active in, IDA PMID:22119525
- csc4 (protein Csc4): is active in, IDA (existence overlaps mitotic anaphase A) PMID:22119525
- gtb1 (gamma-tubulin): is active in, IDA (existence overlaps mitotic G1 phase) PMID:28619713
- kms2 (protein Kms2): is active in, IDA (existence overlaps mitotic G1 phase) PMID:28619713
- mob1 (Sid2-Mob1 kinase complex regulatory subunit Mob1): is active in, IDA PMID:15933715
- sad1 (protein Sad1): is active in, IDA (existence overlaps mitotic G1 phase) PMID:28619713
